GO term: regulation of early endosome to late endosome transport
Species: Drosophila melanogaster
Database: Gene Ontology annotations
Description: Any process that modulates the frequency, rate or extent of early endosome to late endosome transport.
Identifier: GO:2000641
Parent terms: is a regulation of intracellular transport; is a regulation of vesicle-mediated transport
Regulates: regulates early endosome to late endosome transport
Child terms with annotated genes: positive regulation of early endosome to late endosome transport (3)
Aspect: biological process
Evidence codes: IEA electronic annotation; IMP mutant phenotype

Genes annotated directly (2):
- Pi3K59F (Phosphatidylinositol 3-kinase 59F): involved in, IMP PMID:29084199
- Rme-8 (Receptor mediated endocytosis 8): involved in, IEA

Further genes annotated to more specific terms (3):
Mer, Moe, Wdr81
